Organism: Homo sapiens
Source: Harmonizome dataset Klijn et al., Nat. Biotechnol., 2015 Cell Line Gene Expression Profiles
Set type: cell line
Association: gene-cell line associations by differential expression of gene across cell lines
Measurement: gene expression by RNA-seq

High expression (474):
FAT2, STIP1, NUDT22, COMMD9, JADE2, OTUB1, GMPS, CAPN1, PML, PGM2, ZFPL1, APIP, METTL17, TRIM44, FJX1, CAT, SOX15, PDHX, TIPARP-AS1, ESRRA, TTC5, SURF2, DTX2P1-UPK3BP1-PMS2P11, BRMS1, PARP2,
TRAF6, URGCP-MRPS24, MRPS24, DLG1-AS1, PAK6, COX8A, IRF1, RPS6KA4, APOL2, TIPARP, CAGE1, GLE1, HACD2, URGCP, PSMA2, ZNRD2, PLCB3, KREMEN2, TNFAIP2, FAM120A, PIP4P1, EGFR, TEP1, CARINH, MYO1B,
SLC33A1, PSMB6, SLC3A2, TRIM16, DPP3, MED27, PROM2, UBQLN1, BICD2, APEX1, RASAL2-AS1, OSGEP, CCNL1, ABITRAM, CCDC87, MARK2, CLDN1, SBNO2, POLD2, PSMB9, PSMB7, NCOA7, CHLSN, TRIM14, SLC25A22,
SART1, EHF, SLC31A2, APOL3, CHORDC1, ABTB2, RAG1, RCE1, DRC9, CAV2, CASP4, TAB3, EHBP1L1, OGDH, MEN1, MIB2, SH3BP1, IGFBP3, KTN1-AS1, ZNHIT2, RIPK4, PDP1, PLEKHF1, CARD14, ZNF462,
ZC3HAV1, PIM3, PRRG4, LMNB2, SORD, EIF4A3, SLC7A5, DBNL, BAD, RNF20, KCTD12, DDR1, DUOX1, IPPK, FAU, BBX, EFHD2, DLG1, RXRA, STARD5, PCNX3, PSMB2, RASIP1, ZC3H12A, SOD2,
CYCS, YIF1A, LIAS, MFN2, SNORA1, COL17A1, CAV1, IL20RB, PDLIM1, APOL1, DNPEP, DAB2IP, TAP2, GPD2, NRARP, PRICKLE3, MRPL49, HIKESHI, MBNL1-AS1, UBR2, DNAAF5, ATL3, CFL1, RBM4B, DUBR,
GPN2, PGGHG, SCYL1, CCT6A, APOL6, IFIT3, QTRT2, TRAFD1, TNFSF10, PTGES2, RAB38, F3, STX17, RIGI, NOD1, CD47, SFN, EDARADD, BLCAP, LEKR1, CHKB-DT, DDX60, ENO1, EXOC6B, ATP5F1D,
NAA40, CDC42BPG, S100A2, CRYBG1, NDRG2, NAA35, MRPL11, ATF7IP, ARTN, ZDHHC12, DPF2, PPP4R1, DOLPP1, SOX7, FAM120AOS, PPP4R4, FPGS, LOC729737, CDCA7L, JAG2, CELSR1, ZNF812P, FUBP3, CCS, PKP3,
MRPL30, LOC728975, PLCXD2, FHIP1A, RPA3, RBM4, CDK9, FSCN1, SREBF1, RAB12, TP73, IRS1, TBC1D2, EIF3B, GPR137, OASL, PTBP3, SSR3, KIAA1671, IPMK, CTNNAL1, DRAP1, PSME2, DTX2, IFITM3,
NDUFA8, NOTCH1, MRPS22, RPL9, FGFR3, ISG15, KCNK7, TMEM33, RBM14-RBM4, UBAC1, OLFML2A, THBS1, GNA15, CGAS, ANAPC15, CDH3, TENT5B, GBP1, NIT2, TRMT112, CFAP251, HSPA1B, SNORA32, LOC100131262, CARD19,
RPS17, LIN7C, FASTKD4, SF3B2, TNFAIP3, TBC1D23, MIR4690, SLC15A3, NMI, MPLKIP, LOC100507033, ACACA, OGFR, SAMD9, PISD, TMEM250, BANF1, OGFRP1, ESPN, TFG, ASCC3, MRPL18, RELA, FBXO3, KAT5,
ZBTB11-AS1, IFFO2, SNORD6, LDLR, TYMP, AJUBA, ARAP2, HRAS, ZNFX1, GTPBP8, CLMB, CARNMT1, CCDC24, CPNE1, DLK2, PSMB10, PARP12, GGCT, RIPOR3, MORC3, LDLRAD3, FRRS1, ANKRD42, EFNA1, GSTP1,
STARD3NL, COL27A1, S1PR5, PSMD5, ZNF488, TAP1, SERINC2, KLF3-AS1, HSPA1A, ARHGEF16, SNORD125, UBE2L6, FKBP15, PELI3, IFIT2, CRYBG3, ERAP2, SSH3, MIR3653, WASF2, PPP1R26-AS1, IKBKE, MRM2, AGRN, INO80,
TYW1B, INVS, FADS3, CHCHD2, TNK1, RPL35, PTGS1, TTBK2, PTGFRN, RASGRF1, SLC22A20P, GPR153, PURB, PYGL, EXOSC2, ACVR1C, PARP9, PRR34, JUNB, HPS6, SLC2A6, CATSPERH, WNT4, PANX1, AIMP2,
RNASEH2C, EDF1, UBAC2-AS1, KLF3, DDX56, TXNDC17, OAS3, TRAF2, PARP14, SNX13, NCOA4, SDHB, NDUFS8, SP110, MCM5, RAD23B, NAA50, MIR4657, RAB1B, MEAK7, VAPA, USP31, ATG3, KDM2A, RABGAP1,
AHR, SLIRP, BAG3, C9orf163, RNF13, FBXW9, FRMD8, PSMA3, WDR5, NT5C3A, MRPL50, DENND2B, TRIM6-TRIM34, N4BP1, SKIC2, SNORD36A, SACK1D, MAP3K11, ETV7, LRTOMT, NUDT1, FXYD3, ZDHHC24, TOMM70, FKBP2,
UMAD1, SLC25A28, PPL, IRF3, CASP7, MT1E, HSPB1, POTEF, KLF7, PAPLN, JRKL, ENTR1, PLSCR1, PEX3, PRR34-AS1, GFM2, PSMB8, LOC727896, TRIM6, LSM5, STON2, APTX, STOML1, ANXA1, DNAJC25-GNG10,
CAPRIN1, EPPK1, IFNGR1, ADA, PSME1, MICALL1, DCUN1D5, CROT, PTRH1, CENPP, TTF2, CAMK2A, RPRD1B, MRPS15, METTL15, VSIR, RIOX2, RHBDL2, PPP1R14B, IKBKE-AS1, URM1, TOP6BL, ATG2A, TRADD, EIF2AK2,
RNF181, ENTPD3, MRPS17, MIR22, FIGNL1, LOC284837, PSMD13, TNS3, PGAM1, ARL2, DAGLB, ATR, DSP, C1R, CDC20, LGR4, PSMB8-AS1, GLRX3, PSMD11, PEDS1, TEKT4P2, LOC100506476, AHDC1, NFKBIA

Low expression (586):
SMIM19, SLC20A2, TBC1D5, ZNF566, PPP2R1B, ZNF680, LOC728752, ZNF611, PLCD1, COLQ, ZNF613, ZNF160, ZNF615, ZSCAN16, ZNF600, ZNF808, RNASEH1-DT, CCDC13, LINC00667, CRELD1, ZNF614, VPS11, CCNI, SPA17, ZNF701,
ESAM, LOC338667, ZNF433, GALNT10, GPAT4, MMP24, ACAD8, ACAA2, ZNF100, ASTN2, TLCD3B, LOC401052, LOC100652768, LINC00663, C1QTNF3, ZMYND10, MSANTD2, TATDN2, DPYSL2, BRSK1, C2CD2L, LOC283788, LOC390937, USP4, DPY19L3,
RAPGEF2, ACRBP, AXIN2, ETFBKMT, EFCAB12, RHOA, TADA2B, SIDT2, LONRF3, ELMOD2, SIAE, NAIP, CYP27B1, EIF1B, ALG9, SEC22C, PEAK1, VPS26B, TMCC1-DT, BCO2, ZMYND12, CEND1, FAM174B, LEPROTL1, RAF1,
ZNF83, TGFBR3, XPC, TMEM150C, NLK, GRSF1, MKRN2, IP6K2, MAFG-AS1, CYB5A, NKAPD1, TMEM231, PTPN7, STAU2, UBE4A, FUCA1, ZNF627, DDX6, FGD5-AS1, PALM2AKAP2, LRP3, LSM1, ODAD3, ZNF738, FAM193A,
IPO5P1, PKN1, TSPAN18, PCBP4, SLC25A20, BLMH, TFPT, STT3B, DCP1B, GXYLT1, DRC12, KAT2B, CBX5, LOC100510710, TTC17, MXD4, TRIM54, FAM131A, SIK2, BRK1, RNF122, ARHGEF2, C2orf72, UBP1, HGD,
TADA3, LPXN, ZNF709, LINC01530, MIR3198-2, FKBP7, LYG1, FANCF, SEC61A2, CKLF, VDAC3, C4orf46, G3BP2, SHC4, CREM, GTF3A, SCAP, EAF1, MSL1, NRGN, VPS37D, CKLF-CMTM1, WAC, LRRC37A6P, ARPC4-TTLL3,
KCTD6, ZNF585A, SGCE, IP6K1, PPM1D, ZFHX2, SIRAL1, PMVK, GBA1LP, NLGN3, LRRC23, CA11, DLGAP3, NCR3LG1, SEMA6A, ZNF300, ZNF320, LOC100128979, NPRL2, KIAA0232, PRRT3, LOC100130219, FN3K, SCARF2, USP38,
TOP2B, LOC100506538, CNIH3, CUEDC2, PHTF2, CACNA1H, RGL3, LRP2BP, ATP6V0E2, C20orf96, SMARCAD1, BCORL1, GREB1L, GRAMD1A, NSF, RNF214, ZBED3-AS1, DRP2, CCDC174, GUSB, SETMAR, CDON, LOC100506674, PGRMC2, SEC31A,
TNFSF4, TRAPPC4, ALAS1, MAGED1, NUDT4B, MIR4800, AMIGO3, MEIG1, RNF103, EPC1, HS2ST1, THYN1, SMA4, PDCL3P4, JPH4, APPBP2, TMEM121B, ZNF525, RNF208, MGST1, CAPN7, CCNB3, SELENOK, ADCY10, UNC13B,
CTBP1-DT, SLC10A5, ZNF799, SIGLEC10, USO1, MED28, RAP1GDS1, NT5DC3, HCST, MINDY3, SNX25, ZNF177, KCND1, ZNF506, DEPTOR, SEMA3G, ADGRL1, PAFAH1B2, DCK, RNF123, TTLL3, BMERB1, NR2C2, TRAK1, HSD17B14,
FIP1L1, EMC3-AS1, PHYH, ACOX3, COLGALT2, ZBTB44, CCNY, SMIM20, CCDC152, RANBP17, CRACD, APRG1, CCDC92, WDR48, ARHGEF9, SORT1, BRPF1, ASH2L, RNPEPL1, DDAH2, GNG7, POMGNT2, COMMD3-BMI1, CNOT6L, SMAD2,
PDE6B, SCAF8, HABP4, SARAF, PDCD4-AS1, KIF5B, SCAMP5, PCOLCE, SEPSECS-DT, FOXRED1, LOC100507283, CMC1, CCDC102B, ZNF621, FAM184B, ACYP2, CYP27A1, MIR4793, PDE3B, SEPTIN11, RPRD1A, SNHG33, PNRC2, CTBP1, MAN2A2,
SLC25A38, UTP3, GALNT1, HESX1, GDPD1, DNMT3A, QRICH1, SMAD4, DDR2, CELSR3, GALM, MRFAP1L1, GARRE1, RCHY1, SDAD1, SHISA5, FAM171A2, SGK2, MEIS3, MUC3B, DCUN1D4, ACVR2B-AS1, BMI1, ZNF681, ZC3H12B,
ROCK1, ARHGEF12, LOH12CR2, RAB5A, FGFR1, LOC100507373, FAM53A, ZNF813, STAM, CDIPTOSP, YME1L1, GDPD5, RBPJ, SLC37A4, PJVK, HSD17B11, ITGA7, LARP4B, SIMC1, KLHL8, CRAT, MYADML2, SCOC-AS1, SH3BGRL, PNMA2,
ARCN1, FYRD1, TCAIM, SCARNA17, NAA80, MAP3K12, GOLPH3L, TLR9, SLC46A3, ZNF625-ZNF20, CASP3, TTC23L, RBM6, SOCS6, PRR4, MYO1F, DOCK3, APPL1, GSTA4, TAGLN, ZNF444, ELP6, SEC13, CLCN3, SGO1,
KIAA1549, EGFL8, LCORL, FBXW7, MMP19, HEMK2, JAGN1, TIMCC, SLC3A1, CHMP7, VTN, TMEM74B, MT-TL1, HYAL2, R3HDM4, USP46, POLN, LOC100289098, LRRC17, GPR137C, SLC24A1, DNAJB13, HMGN5, TBL1X, GPM6B,
GOLGA7, LRRC37A3, TK2, TGFBR3L, RNF170, GOLM2, LMCD1, MIR4469, TCTA, SPAG5-AS1, IQSEC1, SNRK, SNORA53, PDE12, RNF4, CHEK1, RANBP9, MGC16142, MAK16, DALRD3, CTBP1-AS, PPP1R36, ZNF449, SLC24A5, MYLK2,
PRPF18, MIR570HG, ZEB1-AS1, RASSF3, KIN, NOTCH4, STX1A, TOB1-AS1, PLPPR2, TMEM169, ZNF443, DDX10, PGAP6, PHACTR1, HSD11B1L, LOC100129033, SELENOP, HSPA14, NOL4L, METTL9, NUDT9, ARIH2, RMC1, MT-ATP8, RPL15,
GLT8D1, XYLB, CSTPP1, BLOC1S4, CSRNP2, UBE2D3, LRFN3, SCMH1, SLC2A3, MOAP1, CBY3, LARP1B, RAP1GAP2, PIGY, ATG16L2, E2F3, TCN2, BBS7, FAM86DP, NME4, MGRN1, TBC1D19, BACE1-AS, HAUS3, PCOLCE-AS1,
BAG4, PREPL, STIM2, HPF1, RNF157-AS1, PBX2, SPRED2, YPEL2, ICA1L, GLB1, UNC13A, DISP1, MAP1S, NRCAM, TMT1B, FRY, RSU1, POFUT3, POMT1, RNR2, NUDT7, GATAD2B, IER3IP1, MIR3656, KIFAP3,
PAPSS1, CEP135, LOC728613, PDHB, ZNF175, ASXL1, TMEM220, SYNE3, COX18, CCDC106, WDR82, PKIB, DNAH7, NID2, USP6NL, COX20, SCFD2, DIXDC1, SPCS1, ZNF85, SACM1L, MRFAP1, DNAJC1, POLR2B, PEG10,
ID2-AS1, CERS2, MANF, RAB15, JADE1, ZNF20, LOC100506844, NCKIPSD, C5orf34, HIGD1A, MT-TV, RPP14, KCNH2, PLXND1, AZI2, MT-TT, OAZ2, KDM2B, ZNF197, RYBP, KIF9-AS1, CBL, PTPRJ, MOB1B, CACNA1G,
ASRGL1, ZNF445, SETD2, SGSH, UBE2E1, MTMR14, BDH2, GTF2E2, DHX30, BAMBI, ZNF438, PIGZ, RPUSD3, ANXA6, CARD8, MT-TE, SSR2, FDXACB1, MEX3B, TMEM232, SKOR1, AMN1, CUL2, DNAAF4-CCPG1, ATP8B5P,
BUD13, CPQ, MYADM, ZNF497, PPM1N, CACNA2D2, SLC30A3, MEGF11, FDX1, BRSK2, CCDC15

Set: CAL 27
Human tongue squamous cell carcinoma established from the poorly differentiated squamous cell carcinoma of the tongue removed from a 56-year-old man before treatment in 1982. (BRENDA Tissue and Enzyme Source Ontology, BTO_0000921)
